Disease: familial adult myoclonic epilepsy 6
Species: Xenopus laevis
Database: Alliance of Genome Resources disease annotations
Description: A familial adult myoclonic epilepsy that has material basis in a heterozygous 5-bp repeat expansion in the TNRC6A gene on chromosome 16p12.1.
Identifier: DOID:0111696
Synonyms: BAFME6; benign adult familial myoclonic epilepsy 6; FAME6; familial cortical myoclonic tremor and epilepsy 6; familial cortical myoclonic tremor with epilepsy 6; FCMTE6
Parent terms: is a autosomal dominant disease; is a familial adult myoclonic epilepsy
Evidence codes: IEA electronic annotation

Associated genes (2):
- tnrc6a.L (trinucleotide repeat containing 6A L homeolog): implicated via orthology, IEA based on TNRC6A (Hsa)
- tnrc6a.S (trinucleotide repeat containing 6A S homeolog): implicated via orthology, IEA based on TNRC6A (Hsa)
